glycogen storage disease XII
Xenopus laevis, Alliance of Genome Resources disease annotations

A glycogen storage disease that has material basis in homozygous mutation in the ALDOA gene which encodes fructose-1,6-bisphosphate aldolase A, on chromosome 16p11.

Identifier: DOID:0061287
Synonyms: ALDOA Deficiency; ALDOA-RELATED CONDITION; Aldolase A Deficiency; GSD12; GSD XII; Red Cell Aldolase Deficiency
Parent terms: is a autosomal recessive disease; is a glycogen storage disease
Evidence codes: IEA electronic annotation

Associated genes (2):
- aldoa.L (aldolase, fructose-bisphosphate A L homeolog): implicated via orthology, IEA based on ALDOA (Hsa)
- aldoa.S (aldolase, fructose-bisphosphate A S homeolog): implicated via orthology, IEA based on ALDOA (Hsa)
